ZBTB18 (zinc finger and BTB domain containing 18)
Homo sapiens, ChEA3 tissue library, all tissues

Content: genes co-expressed with the factor in samples of this tissue

Co-expressed genes (300):
ARPP21 MEF2C TMOD2 ADCY1 ANK2 SNAP91 CADM3 KIAA0513 KCNC1 MPPED1 TMEM151B GABRD KCNJ9 CAMKK2 CBLN3 GABBR1 SNAP25 DLG4 SLC12A5 GAS7 MTURN ATP2B2 NRXN2 PHYHIP CPLX2
DIRAS2 KCNA2 FAIM2 STX1B PPP3R1 TUBB4A PPFIA4 ATP1A3 NDRG2 SH3GL2 CAMK4 KCNQ2 CLVS2 IDS SYN2 SPTBN4 CALM1 CADM2 KIF5A NDRG4 B3GAT1 TPPP KIF1A DNM1 PACSIN1
SLC8A2 FAM131B AKT3 NRXN1 CAMK2B MDGA1 GNAO1 NAPB DLGAP1 BSN SLC17A7 AGAP2 BRSK1 SV2B SCN2A ADAM11 NCDN RBFOX1 GRIN2C HPCAL4 PSD3 SYNGR1 PDZD4 MAP1A NCS1
VSNL1 CLIP3 CORO2B ATP1B2 SLC6A17 GRIN1 MAPK8IP2 DNAJC6 SYNPR GRM4 GUCY1A2 GABRA1 FAM168A DNAJB2 SCAMP5 GRIN2B THRA RP5-1187M17.10 TEF RPH3A PPP2R2C STXBP1 PTPRD SYT1 SPOCK2
SYN1 DOCK3 ATP1A2 NPTX1 SATB2 SYP RIMS3 CBX7 PAQR6 SYT11 ASPNAT ADAM22 CAMK2A KCNT1 PRR35 SLC1A2 ATP2B3 UNC5A IQSEC3 CHN1 VAMP2 LGI3 CLSTN3 CPLX1 NXPH3
DCLK1 YWHAG SCN2B KCTD2 CHL1 SNCB LYNX1 KIF1B KCNA1 CDK5R1 CEND1 KIF3C SEPTIN4 SCN1B AK5 CALM3 GDI1 GPRC5B IQSEC1 RASGRF1 SULT4A1 SPTAN1 RUNDC3A SLC6A7 PRRT2
FBXL16 KCNC3 SYT2 CRTC1 PREPL KNDC1 DNM3 DLG2 RAB6B KBTBD11 MAPRE3 PSD LMTK1 ABCA2 FAM163B MAPK8IP1 PRKCE MAPK8IP3 PLEKHB1 ARHGAP21 SLC22A17 UNC13A AMER2 SEPTIN3 GALNT17
SCN4B APBB1 SNPH NYAP1 ADGRB2 JPH3 CPNE6 KCNQ3 MCF2L ENC1 SCRN1 PKD1 PNMA8B ATP9A HCN2 CA10 SEPTIN5 SCD5 APC STMN3 LONRF2 PLXNA4 QKI CCSAP GABRB2
PHF24 PAFAH1B1 CA11 OPCML GRIN2A RP3-403A15.5 TMEM178A PRKAR1B NPTXR APLP1 CNKSR2 SLC6A1 LMTK3 RAB3A MTSS2 DIRAS1 ARHGEF25 MAPT CADM4 CTNND2 MBP PEX5L CACNA2D1 GRIA2 EPB41L1
ACSL6 RAP2A PPP2R5B MYO5A FUT9 BHLHE22 RASSF2 MICU3 KALRN ATRNL1 NMNAT2 CDKN1B CLCN4 TLE5 CASKIN1 FBXO41 CLASP2 HAPLN4 ADAM23 PIANP SYNJ1 CALN1 SRCIN1 KCNS1 CAMTA2
CNTNAP1 TCF4 KCNH3 TIAM1 OLFM1 JPH4 SPOCK1 ATP8A1 NRGN BRSK2 GABRA4 MAP3K10 APBA2 YWHAH TAFA5 KCNJ4 WBP2 NCOA1 SPTBN2 KCNC2 RAB11FIP4 RBFOX3 HPCA CELF2 TRIM2
HCN1 CUX2 ARNT2 AMIGO1 GABRG2 DYNLL2 GRM5 SNN CSRNP3 GOLGA7B APBA1 CNTN1 RTN4 ZEB2 CHRM1 KCNJ10 RAPGEF4 CHD5 NGEF WDFY3 TTBK1 CDH22 NAP1L2 MYT1L TMEM59L
